Gene set: positive regulation of DNA metabolic process (GO:0051054)
Species: Drosophila melanogaster
Database: FlyEnrichr library GO Biological Process 2018
Set type: genes annotated to a Gene Ontology biological process

Genes (14):
Cdc7, chif, CoRest, egg, eya, ovo, Panx, piwi, RecQ4, RpS3, Su(var)205, Su(var)3-3, Tet, wde
